Organism: Canis lupus familiaris
Source: Gene Ontology annotations
Aspect: biological process
Evidence codes: IEA electronic annotation

Genes annotated directly (1):
- ARL8B (ADP ribosylation factor like GTPase 8B): involved in, IEA

GO term: antigen processing and presentation of polysaccharide antigen via MHC class II
The process in which an antigen-presenting cell expresses a polysaccharide antigen on its cell surface in association with an MHC class II protein complex.
Identifier: GO:0002505
Synonyms: polysaccharide antigen processing and presentation via MHC class II
Parent terms: is a antigen processing and presentation of peptide or polysaccharide antigen via MHC class II
